# myopia 23, autosomal recessive

Organism: Homo sapiens
Source: GenCC gene-disease validity submissions

Genes (1):
- LRPAP1 (LDL receptor related protein associated protein 1): limited (autosomal recessive, Ambry Genetics); strong (autosomal recessive, Labcorp Genetics (formerly Invitae)) PMID:23830514 PMID:25525168; definitive (autosomal recessive, G2P) PMID:23830514

Identifier: MONDO:0014183
